Organism: Homo sapiens
Source: miEAA, NPInter mature

microRNAs (28):
hsa-miR-181d-5p, hsa-miR-342-3p, hsa-miR-6504-3p, hsa-miR-138-2-3p, hsa-miR-181b-3p, hsa-miR-3064-3p, hsa-miR-4315, hsa-miR-582-3p, hsa-miR-545-3p, hsa-miR-204-3p, hsa-miR-502-3p, hsa-miR-181b-5p, hsa-miR-378a-5p, hsa-miR-25-3p, hsa-miR-181a-3p, hsa-miR-526b-3p, hsa-miR-103a-2-5p, hsa-miR-517b-3p, hsa-miR-561-3p, hsa-miR-431-3p, hsa-miR-877-3p, hsa-miR-4329, hsa-miR-2278, hsa-miR-578, hsa-miR-455-3p,
hsa-miR-149-3p, hsa-miR-181c-3p, hsa-miR-33b-3p

microRNA set: BPTF
